Relations of Homo sapiens TCFL5 in curated interaction databases, through Pathway Commons

TCFL5 interacts with TOPBP1 (HPRD) [PMID 17006541]; TRIM25 (BioGRID) [PMID 29117863]; USF1 (BioGRID) [PMID 12923186].